Organism: Rattus norvegicus
Source: miEAA, GO Annotations indirect mature

microRNAs (13):
rno-miR-1-3p rno-miR-128-3p rno-miR-133a-3p rno-miR-133a-5p rno-miR-133b-3p rno-miR-141-3p rno-miR-146a-5p rno-miR-195-5p rno-miR-19b-3p rno-miR-200a-3p rno-miR-290 rno-miR-30a-5p rno-miR-30e-5p

microRNA set: endosome (GO:0005768)
